# GAP1

Organism: Saccharomyces cerevisiae
Source: YeastEnrichr library PPI Hubs BioGRID 2018
Set type: interaction partners of the named gene

Genes (51):
- NAB2 (mRNA-binding protein NAB2)
- YRO2 (Yro2p)
- PMP3 (Pmp3p)
- VMA4 (H(+)-transporting V1 sector ATPase subunit E)
- ALY2 (Aly2p)
- PMA1 (H(+)-exporting P2-type ATPase PMA1)
- FMP46 (putative redox protein)
- LIP1 (sphingosine N-acyltransferase subunit LIP1)
- RPN1 (proteasome regulatory particle base subunit RPN1)
- TPI1 (triose-phosphate isomerase TPI1)
- CCR4 (CCR4-NOT core exoribonuclease subunit CCR4)
- BGL2 (glucan 1,3-beta-glucosidase)
- BFR1 (Bfr1p)
- IFA38 (ketoreductase)
- ALY1 (Aly1p)
- DPM1 (dolichyl-phosphate beta-D-mannosyltransferase)
- DHH1 (DExD/H-box ATP-dependent RNA helicase DHH1)
- RPN10 (proteasome regulatory particle base subunit RPN10)
- GUP1 (O-acyltransferase)
- SLM4 (Slm4p)
- VTS1 (Vts1p)
- BSC6 (Bsc6p)
- NHX1 (bifunctional K:H/Na:H antiporter NHX1)
- TED1 (Ted1p)
- VTC4 (Vtc4p)
- SPC2 (signal peptidase complex subunit SPC2)
- ISW1 (chromatin-remodeling ATPase ISW1)
- CBF5 (pseudouridine synthase CBF5)
- GTR2 (Gtr2p)
- RFA1 (replication factor A subunit protein RFA1)
- EGD2 (Egd2p)
- SSS1 (translocon subunit SSS1)
- MST27 (DUP240 family protein MST27)
- PMT1 (dolichyl-phosphate-mannose-protein mannosyltransferase PMT1)
- HXT2 (hexose transporter HXT2)
- SND3 (Snd3p)
- EFM6 (putative protein-lysine N-methyltransferase)
- FKS1 (1,3-beta-D-glucan synthase)
- VTC1 (Vtc1p)
- GAS1 (1,3-beta-glucanosyltransferase GAS1)
- VLD1 (Vld1p)
- SHR3 (Shr3p)
- PIS1 (CDP-diacylglycerol--inositol 3-phosphatidyltransferase)
- GPI8 (GPI-anchor transamidase)
- PHS1 (enoyl-CoA hydratase PHS1)
- PEP12 (SNAP receptor PEP12)
- SAR1 (Arf family GTPase SAR1)
- SRP102 (Signal recognition particle receptor subunit beta)
- CWP2 (Cwp2p)
- PMR1 (Ca(2+)/Mn(2+)-transporting P-type ATPase PMR1)
- NMD2 (Nmd2p)
